Organism: Homo sapiens
Source: Harmonizome

regulation of peroxisome size: PEX11A, PEX11B, PEX11G
  Any process that modulates the volume of a peroxisome, a small, membrane-bounded organelle that uses dioxygen (O2) to oxidize organic molecules. (Gene Ontology, GO_0044375)
epithelial fluid transport: AQP1, CSF2, EDN1, EDNRB, SLC26A6
  The directed movement of fluid across epithelia. (Gene Ontology, GO_0042045)
positive regulation of schwann cell proliferation: GFAP
  Any process that increases the frequency or rate of the multiplication or reproduction of Schwann cells, resulting in the expansion of their population. Schwann cells are a type of glial cell in the peripheral nervous system. (Gene Ontology, GO_0010625)
lipoxin biosynthetic process: ALOX12, ALOX15
  The chemical reactions and pathways resulting in the formation of a lipoxin. A lipoxin is a non-classic eicosanoid and signalling molecule that has four conjugated double bonds and is derived from arachidonic acid. (Gene Ontology, GO_2001301)
maintenance of golgi location: ARHGAP21, TBCCD1, UVRAG
  Any process in which the Golgi is maintained in a specific location within a cell and prevented from moving elsewhere. (Gene Ontology, GO_0051684)
regulation of establishment of endothelial barrier: S1PR2, S1PR3
  Any process that modulates the frequency, rate or extent of establishment of endothelial barrier. (Gene Ontology, GO_1903140)
glutamine biosynthetic process: GLUL, LGSN
  The chemical reactions and pathways resulting in the formation of glutamine, 2-amino-4-carbamoylbutanoic acid. (Gene Ontology, GO_0006542)
pyrimidine deoxyribonucleoside diphosphate biosynthetic process: CMPK1, CMPK2, DTYMK
  The chemical reactions and pathways resulting in the formation of pyrimidine deoxyribonucleoside diphosphate, a compound consisting of a pyrimidine base linked to a deoxyribose sugar esterified with diphosphate on the sugar. (Gene Ontology, GO_0009197)
positive regulation of monocyte differentiation: ACIN1, CSF1, CTNNBIP1, DCSTAMP, IL34, JUN
  Any process that activates or increases the frequency, rate or extent of monocyte differentiation. (Gene Ontology, GO_0045657)
cellular response to muramyl dipeptide: ARHGEF2, NOD2, RIPK2
  Any process that results in a change in state or activity of a cell (in terms of movement, secretion, enzyme production, gene expression, etc.) as a result of a muramyl dipeptide stimulus. Muramyl dipeptide is derived from peptidoglycan. (Gene Ontology, GO_0071225)
regulation of genetic imprinting: DPPA3, PIK3CA, TRIM28, ZFP42
  Any process that modulates the frequency, rate or extent of genetic imprinting. (Gene Ontology, GO_2000653)
tie signaling pathway: ANGPT1, ANGPT2, TEK
  The series of molecular signals generated as a consequence of a Tie protein (a receptor) binding to one of its physiological ligands (an angiopoietin). (Gene Ontology, GO_0048014)
nfat protein import into nucleus: PIK3R1
  The directed movement of NFAT (nuclear factor of activated T cells) proteins, a family of transcription factors, from the cytoplasm into the nucleus. NFAT proteins are dephosphorylated in the cytoplasm by activated calcineurin, which leads to their translocation across the nuclear membrane. (Gene Ontology, GO_0051531)
'de novo' pyrimidine nucleobase biosynthetic process: CAD, CMPK1, DHODH, UMPS
  The chemical reactions and pathways resulting in the formation of pyrimidine nucleobases, 1,3-diazine, organic nitrogenous bases, beginning with the synthesis of a pyrimidine ring from simpler precursors. (Gene Ontology, GO_0006207)
membranous septum morphogenesis: FGFR2, FZD1, FZD2, ID2, VANGL2, NSD2
  The process in which the membranous septum is generated and organized. The membranous septum is the upper part of ventricular septum. (Gene Ontology, GO_0003149)
protein side chain deglutamylation: AGBL1, AGBL2, AGBL4, AGTPBP1
  The removal of a glutamate residue from the side chain of a protein. Glutamate side chains are added to glutamic acid residues within the primary protein sequence during polyglutamylation. (Gene Ontology, GO_0035610)
regulation of muscle hyperplasia: AIF1, KLF4, NOS3
  Any process that modulates the frequency, rate or extent of muscle hyperplasia. (Gene Ontology, GO_0014738)
pulmonary vein morphogenesis: PITX2, TBX20
  The process in which the anatomical structure of the pulmonary venous blood vessels are generated and organized. Pulmonary veins are blood vessels that transport blood from the lungs to the heart. (Gene Ontology, GO_0060577)
alpha-ketoglutarate transport: SLC22A6, SLC25A11
  The directed movement of alpha-ketoglutarate into, out of or within a cell, or between cells, by means of some agent such as a transporter or pore. (Gene Ontology, GO_0015742)
regulation of phospholipid catabolic process: APOC1, APOC2, LDLR, PRKCD, SCARB1
  Any process that modulates the rate, frequency, or extent of phospholipid catabolism, the chemical reactions and pathways resulting in the breakdown of phospholipids, any lipid containing phosphoric acid as a mono- or diester. (Gene Ontology, GO_0060696)
mitochondrial ncrna surveillance: SUPV3L1
  The set of processes involved in identifying and degrading defective or aberrant non-coding RNA transcripts (ncRNAs) within the mitochondrion. (Gene Ontology, GO_0035945)
inositol phosphate biosynthetic process: FGF2, IP6K3, IPMK, PLCG2, PTAFR
  The chemical reactions and pathways resulting in the formation of an inositol phosphate, 1,2,3,4,5,6-cyclohexanehexol, with one or more phosphate groups attached. (Gene Ontology, GO_0032958)
regulation of cytotoxic t cell differentiation: SART1, TNFSF9
  Any process that modulates the frequency, rate or extent of cytotoxic T cell differentiation. (Gene Ontology, GO_0045583)
regulation of cdc42 protein signal transduction: ABCA1, APOA1, APOC3, APOE
  Any process that modulates the frequency, rate or extent of Cdc42 protein signal transduction. (Gene Ontology, GO_0032489)
detection of diacyl bacterial lipopeptide: TLR2, TLR6
  The series of events in which a diacylated bacterial lipopeptide stimulus is received by a cell and converted into a molecular signal. Diacylated bacterial lipoproteins are lipopeptides of bacterial origin containing a nonprotein moiety consisting of two acyl groups. (Gene Ontology, GO_0042496)
n-terminal protein myristoylation: NMT1, NMT2, PPM1A, PPM1B
  The covalent attachment of a myristoyl group to the N-terminal amino acid residue of a protein. (Gene Ontology, GO_0006499)
response to macrophage colony-stimulating factor: CCL2, CSF1R, DCSTAMP, FER, PDE1B, PDE2A
  Any process that results in a change in state or activity of a cell or an organism (in terms of movement, secretion, enzyme production, gene expression, etc.) as a result of a macrophage colony-stimulating factor stimulus. (Gene Ontology, GO_0036005)
positive regulation of relaxation of muscle: HRC
  Any process that activates or increases the frequency, rate or extent of relaxation of muscle. (Gene Ontology, GO_1901079)
diacylglycerol biosynthetic process: ANG, MOGAT1, MOGAT2, PLCE1
  The chemical reactions and pathways resulting in the formation of diacylglycerol, a glyceride in which any two of the R groups (positions not specified) are acyl groups while the remaining R group can be either H or an alkyl group. (Gene Ontology, GO_0006651)
hsp90 deacetylation: HDAC6
  The modification of an Hsp90 protein by removal of acetyl groups. (Gene Ontology, GO_0070846)

Collection: GO Biological Process Annotations 2015
